# neutrophil homeostasis

Organism: Homo sapiens
Source: miEAA, miRPathDB GO Biological process mature

microRNAs (1):
hsa-miR-22-3p
